Organism: Gallus gallus
Source: miEAA, miRBase Seed family mature

microRNAs (1):
gga-miR-6700-5p

microRNA set: UGGGAUU
